# pd 168393

Organism: Homo sapiens
Source: DSigDB
Evidence: ChEMBL activity

Targets (2):
- BMX (BMX non-receptor tyrosine kinase)
- EGFR (epidermal growth factor receptor)
